MAP kinase kinase activity
Candida dubliniensis CD36, Gene Ontology annotations

Catalysis of the concomitant phosphorylation of threonine (T) and tyrosine (Y) residues in a T-X-Y motif in the activation loop of a MAP kinase (MAPK) substrate.

Identifier: GO:0004708
Synonyms: ERK activator kinase activity; MAPK activator activity; MAPKK activity
Parent terms: is a protein serine/threonine/tyrosine kinase activity
Aspect: molecular function
Evidence codes: IEA electronic annotation

Genes annotated directly (1):
- MKK2 (mitogen-activated protein kinase kinase): enables, IEA
